# hsa-miR-875-5p

Organism: Homo sapiens
Source: Enrichr library TargetScan microRNA 2017
Set type: predicted targets of a microRNA
Resource: http://www.targetscan.org/

Genes (1588):
AAK1, ABCA5, ABCA6, ABCB1, ABCB5, ABCC9, ABHD13, ABHD5, ABI2, ABI3BP, ABL2, ABLIM2, ACAP2, ACOT13, ACSL4, ACSL6, ACTC1, ACTRT3, ACVR1B, ACVR1C, ACVR2A, ADAM11, ADAM18, ADAM22, ADAM30,
ADAMTS4, ADAMTS5, ADAT1, ADCY1, ADCYAP1, ADD1, ADI1, ADIPOQ, ADTRP, AFDN, AFF2, AFF3, AFTPH, AGBL2, AGFG1, AGGF1, AGO1, AGPAT3, AHNAK2, AHR, AICDA, AIF1L, AIFM2, AK4, AKAP19,
AKAP6, AKT3, AKTIP, ALCAM, ALDH4A1, ALG1, ALG9, ALKBH1, AMER3, AMOTL1, ANGPTL3, ANGPTL7, ANK3, ANKRD13C, ANKRD35, ANKRD50, ANKZF1, ANO5, ANTXR1, APH1A, APLF, APOLD1, APOOL, APPBP2, APPL1,
AQP11, ARAP2, ARF6, ARFGEF2, ARHGAP19, ARHGAP29, ARHGAP32, ARHGEF12, ARHGEF3, ARHGEF38, ARID1B, ARID2, ARL1, ARL13B, ARL4C, ARMC7, ARNT, ARPC5, ARPP19, ARSK, ASB11, ASB7, ASF1A, ASH1L, ASPRV1,
ASTN1, ASXL3, ATG2B, ATP10D, ATP1B4, ATP2A2, ATP2B3, ATP2C1, ATP5MC3, ATP6V0D2, ATP8B4, ATPAF1, ATXN1, ATXN1L, ATXN3, AZIN1, B3GALNT2, B4GALT2, BAALC, BAAT, BACE1, BAG2, BBS4, BBX, BCL10,
BCL11A, BCL2L15, BDH2, BDKRB2, BFAR, BLOC1S5, BLTP2, BLTP3A, BMP8A, BNC2, BNIP2, BPNT2, BRD1, BRD3, BRWD1, BRWD3, BSN, BTAF1, BTBD1, BTBD9, BTF3L4, BTG1, BUB1B, BZW1, C11orf87,
C15orf40, C18orf63, C19orf12, C1GALT1, C1orf141, C1orf21, C1orf56, C21orf91, C2orf69, C4orf51, C5orf47, C5orf63, C6orf62, C8orf34, CACNA1E, CACYBP, CADPS2, CALD1, CALHM1, CALN1, CALU, CAMK2D, CAPN2, CAPZA1, CARD6,
CASD1, CASKIN1, CASTOR3P, CAV2, CBLL1, CBLN3, CBX5, CCDC112, CCDC141, CCDC149, CCDC170, CCDC43, CCDC68, CCDC85A, CCN4, CCN5, CCNB1, CCNDBP1, CCNY, CCR5, CCT6B, CD109, CD164, CD300E, CD33,
CD36, CD96, CDC7, CDC73, CDCA3, CDCA7, CDH9, CDIP1, CDK14, CDS2, CEBPG, CECR2, CEP120, CEP350, CEP41, CFAP206, CFAP57, CFAP97, CFL2, CGNL1, CHD2, CHORDC1, CHRAC1, CHSY1, CHSY3,
CIMIP2B, CIP2A, CISD2, CKAP2, CLASP2, CLCN3, CLCN5, CLDN11, CLEC10A, CLEC12A, CLEC12B, CLEC2D, CLHC1, CLIC4, CLMN, CLN6, CLOCK, CLU, CLVS1, CMKLR1, CMTM8, CNKSR2, CNOT6, CNOT6L, CNOT7,
CNR1, CNTN2, CNTNAP2, COL10A1, COLEC10, COMMD2, COPS7A, COX15, COXFA4, COXFA4L3, CPD, CPEB1, CPEB2, CPNE3, CPPED1, CPXM2, CREB5, CRIPT, CRP, CRX, CSGALNACT2, CSNK1G2, CSTF1, CSTF3, CTDSPL2,
CTNNA1, CTNNA2, CTNNB1, CTSC, CWC25, CXCL11, CXCL6, CYBB, CYP1B1, CYP24A1, CYP27B1, CYP4F3, CYP51A1, DAZAP2, DBT, DCAF10, DCAF12L2, DCAF17, DCDC2, DCHS2, DCTN5, DCUN1D5, DCX, DDHD1, DDHD2,
DDX17, DDX20, DDX3Y, DDX50, DDX52, DEFB132, DEGS1, DENND1B, DENND6A, DEUP1, DGKB, DGKH, DIAPH2, DIS3, DIXDC1, DKK3, DLC1, DMAC1, DMRT2, DNAJB5, DNAJB9, DNAJC16, DNAJC18, DNAJC21, DNAJC24,
DNM3, DOCK3, DOCK4, DOK6, DPYS, DPYSL2, DSG2, DSTYK, DTHD1, DTNA, DTWD2, DTX4, DUOX2, DUT, DYNC1H1, DYRK1A, E2F2, EBF3, ECHDC1, ECM2, EDA2R, EDC3, EDN3, EDRF1, EEF1A1,
EFCAB13, EFNA5, EFNB2, EGFR, EIF1AX, EIF2S1, EIF2S3, EIF3A, EIF3J, EIF4E3, EIF4EBP2, EIF4G3, EIF5, ELAPOR2, ELL2, ELOVL2, EMB, EML4, ENPP1, ENPP4, ENPP5, ENSA, ENTPD1, ENTPD7, ENY2,
EPHA3, EPM2AIP1, EPOP, ERAP1, ERAS, ERC1, ERCC6, ERCC6L2, ERO1A, ESYT2, ETNK1, EVI5, EWSR1, EXOC5, EYA1, FAF2, FAM120A, FAM124A, FAM151B, FAM162A, FAM168B, FAM169BP, FAM177A1, FAM199X, FAM47E,
FAM53B, FAM8A1, FANCC, FAR1, FASTKD2, FAT3, FAXC, FBRSL1, FBXL3, FBXO30, FBXO47, FBXW10B, FCRL1, FCRL5, FECH, FFAR2, FGD6, FGF12, FGF5, FGF7, FGF9, FGFR1OP2, FGGY, FGL2, FHAD1,
FHL5, FKBP4, FKBP5, FKTN, FLG2, FLRT2, FMO2, FNDC3B, FOXF1, FOXN2, FOXO4, FOXR2, FRMPD4, FRS2, FSTL5, FUT1, FUT4, FUT9, FXN, FYB2, FYTTD1, FZD3, FZD4, G3BP2, G6PC1,
GABBR2, GABPA, GABPAP1, GABRA1, GABRA4, GABRG2, GALNT4, GAS7, GATAD1, GATAD2B, GCA, GCH1, GCOM1, GDAP2, GEN1, GGNBP2, GID4, GJA3, GJB7, GK5, GLCE, GLI1, GLIPR1L2, GLYATL3, GM2A,
GNA13, GNAT2, GNPNAT1, GOLGA1, GOLGA6L1, GOLGA6L6, GOLGA7, GOLM2, GOSR2, GPALPP1, GPATCH2, GPC2, GPC6, GPCPD1, GPD2, GPKOW, GPR158, GPR180, GPR26, GPR88, GPRASP1, GRB10, GREM2, GRIA3, GRID1,
GRIN2A, GRIP1, GSK3B, GSTK1, GSTM3, GTF2H3, GTF2H5, GUCY1A1, GUCY2C, GUF1, GULP1, HAPLN1, HAS3, HAUS6, HCCS, HDAC4, HDAC9, HDX, HECTD3, HELZ, HEPHL1, HGF, HGSNAT, HIBCH, HIF1AN,
HINT3, HIPK2, HKDC1, HLA-DOA, HLA-DPB1, HLCS, HLTF, HMCN1, HMGB3, HNRNPA3, HNRNPH1, HNRNPH3, HOOK3, HOXA9, HOXD9, HPS4, HRH4, HS3ST1, HSD11B1, HSF5, HSFY1, HSFY2, HSPA2, HSPA5, HTR2A,
HYCC1, HYCC2, ICE2, IFI44L, IFRD1, IFT52, IFT57, IFT70A, IGSF11, IHH, IKZF2, IL10RA, IL17RD, IL2RA, IL6R, ILRUN, IMPACT, IMPG2, ING3, INO80D, INSIG2, INSL5, INSL6, IPMK, IQCJ,
IQSEC3, IRAK3, IRF6, IRGQ, IRS1, ISY1-RAB43, ITGA4, ITGAV, ITPRID1, ITPRID2, IVD, IYD, JADE1, JADE3, JCAD, JCHAIN, KAT6A, KBTBD13, KCNA1, KCNAB2, KCNH1, KCNJ11, KCNJ16, KCNMA1, KCNN3,
KCTD10, KCTD12, KCTD21, KIAA0040, KIAA0319, KIAA0825, KIAA1143, KIAA1191, KIAA1671, KIF14, KIF1B, KIF20B, KIF3C, KIN, KIT, KL, KLB, KLF12, KLHL31, KLHL32, KLHL6, KLRD1, KMT2E, KPNA4, KYAT1,
LAMP2, LAMTOR3, LANCL1, LANCL2, LARP1, LARP4, LCOR, LCORL, LCP1, LDAH, LDLRAD4, LEKR1, LEPROT, LGALSL, LGI2, LGSN, LHCGR, LIFR, LILRA6, LIMA1, LIMCH1, LIMS1, LIN28B, LIN7C, LINC03122,
LIPA, LMAN2L, LMLN, LMO7, LONRF2, LOXL3, LPAR4, LPGAT1, LPP, LRP2, LRP6, LRP8, LRPPRC, LRRC18, LRRC19, LRRC58, LRRC7, LRRC8B, LRRC8D, LUC7L, LUC7L3, LUZP2, LYPLA1, LYRM7, LYSMD1,
LYSMD3, MAGEB4, MAGT1, MAL2, MALT1, MAML3, MAN1A1, MAN1A2, MAN1C1, MAN2A2, MANBA, MANEA, MAP3K13, MAP3K2, MAP3K21, MAP3K7, MARCHF6, MARCHF9, MARF1, MARK4, MAVS, MBD4, MBIP, MBL2, MBNL3,
MCF2L2, MCM4, MCM9, MCTP2, MCTS1, MDM4, MEAK7, MED20, MED23, MEF2C, MEGF11, MEGF9, MEIOC, METTL21A, METTL4, METTL8, METTL9, MFAP3, MFF, MFSD1, MFSD8, MGA, MGST3, MIPOL1, MIS12,
MLEC, MLLT11, MLX, MMAB, MMGT1, MMP16, MOB1B, MOCS2, MPEG1, MPI, MRAS, MRGPRF, MRPL10, MRPL13, MRPL19, MRPL35, MRPL44, MRPL45, MRPL47, MRPS27, MRTFB, MTCL1, MTF2, MTHFSD, MTMR12,
MTMR6, MTMR8, MTRF1L, MTUS1, MYCBP, MYEF2, MYLIP, MYLK3, MYO3B, MYO5A, MYO5B, MYRIP, N4BP2, N4BP2L2, NAA38, NAB1, NACC2, NALCN, NALF1, NAP1L2, NAPEPLD, NAV1, NAV2, NBR1, NCAM1,
NCBP1, NCOA2, NDC1, NDE1, NDST3, NDUFS1, NDUFS2, NEDD4, NEDD4L, NEGR1, NEK3, NELL2, NFAM1, NFASC, NFAT5, NFATC1, NFE2L3, NFIA, NFX1, NHEJ1, NHLRC3, NIPA1, NIPAL1, NKX3-1, NLGN1,
NLGN4Y, NMT2, NOM1, NOTCH3, NPAP1, NPC1L1, NPNT, NR1D2, NR2E3, NR3C1, NR3C2, NR4A3, NREP, NRG3, NRIP1, NRXN1, NSD1, NSD2, NSL1, NSRP1, NT5C2, NT5E, NTRK2, NUDT16, NUDT19,
NUDT21, NUFIP1, NUFIP2, NUS1, NXNL2, NXPE3, NYAP2, OAZ1, OCIAD1, OCLN, OCRL, OLA1, OLFML2A, OMD, ONECUT2, OPHN1, OPN5, OPRM1, OR4A5, OR51E1, OR9Q1, OSBP, OSBPL8, OSGEPL1, OSGIN2,
OTUD4, OTUD7B, OTULINL, OVOL2, OXCT1, OXR1, OXSR1, P2RX6, P2RY11, P3H3, PABIR1, PABIR2, PABIR3, PACSIN1, PAFAH1B2, PAIP2B, PALM2AKAP2, PALS1, PAN2, PAPOLG, PAQR7, PARG, PARP9, PATL2, PAX5,
PAX8, PBRM1, PBX2, PCBD2, PCDH11X, PCDH11Y, PCDH19, PCDH20, PCDH7, PCF11, PCGF5, PCNP, PCOLCE2, PCP4, PCYOX1, PCYT1B, PDCD6IP, PDE10A, PDE11A, PDE1A, PDE4D, PDE6A, PDE7A, PDE7B, PDE8B,
PDGFD, PDIK1L, PDK3, PDK4, PDLIM4, PDP2, PDPK1, PDPR, PDXK, PEAK1, PEG10, PELI2, PER3, PEX11B, PEX13, PEX19, PEX5L, PGCKA1, PGK1, PGM2, PGM2L1, PGM3, PGR, PHACTR2, PHC3,
PHF14, PHF20L1, PHF6, PHF8, PHIP, PHKG2, PHTF2, PI15, PI4K2B, PI4KB, PIEZO2, PIGN, PIK3CG, PITPNA, PKHD1, PLAC4, PLAT, PLCXD3, PLEKHA2, PLEKHF2, PLEKHG1, PLEKHG7, PM20D2, PMP2, PNLIPRP3,
PNO1, PNPT1, PNRC1, POC1B-GALNT4, PODNL1, POFUT2, POGLUT3, POLH, POLK, POLR2M, POP4, POU3F2, PPAN-P2RY11, PPARA, PPARGC1B, PPEF2, PPL, PPM1A, PPM1E, PPM1H, PPP1CB, PPP1R1A, PPP1R9A, PPP2R2A, PPP4R4,
PRAMEF18, PRAMEF19, PREX1, PRG4, PRH2, PRKAA2, PRKACB, PRKCE, PRKG1, PRKG2, PRKX, PRLR, PRPS1, PRPSAP1, PRR23B, PRR27, PRRG4, PRSS23, PRTG, PSMC2, PSMD9, PSMF1, PTAR1, PTCD2, PTCHD4,
PTGER4, PTGS1, PTPN12, PTPN14, PTPRC, PTPRR, PTPRT, PWP2, QSOX2, RAB11A, RAB11FIP2, RAB12, RAB18, RAB22A, RAB27B, RAB43, RAB9B, RABGAP1L, RABGEF1, RAD18, RAD23B, RAG2, RALGAPB, RAPH1, RARRES1,
RASGRP1, RASSF8, RB1, RBAK, RBBP4, RBM14, RBM17, RBM3, RBM33, RBM38, RBM7, RBMS2, RBMY1A1, RBMY1B, RBMY1D, RBMY1E, RBMY1F, RBMY1J, RBSN, RC3H1, RCAN3, RCBTB1, RCHY1, RDX, REEP3,
REST, RET, RETREG1, REV1, REXO1L1P, RFC1, RFC3, RFX7, RGS5, RGS7BP, RHOBTB2, RIC3, RIMBP3, RIMBP3B, RIMBP3C, RIMKLB, RIOK2, RIOK3, RIOX2, RMND5A, RNASEL, RNF112, RNF113B, RNF114, RNF13,
RNF138, RNF139, RNF150, RNF170, RNF180, RNF2, RNF213, RNF222, RNF34, RNF38, RNF6, ROBO4, RORA, RPE65, RPL32, RPL36A, RPP30, RPS23, RPS27L, RPS29, RPS6KA3, RPS6KA6, RPTN, RRAGD, RREB1,
RRM1, RSPO1, RSPO3, RTKN2, RTL10, RTL8A, RTL8B, RUBCN, RUNDC3B, RUNX1T1, RUNX3, RYBP, S1PR3, SALL1, SAMD12, SAMD4A, SAMD5, SAMD8, SASH1, SATB2, SBNO1, SBSPON, SCAMP1, SCML1, SCN2B,
SCN5A, SCN7A, SCRN1, SCYL2, SEC22A, SEC24D, SELE, SELENOS, SELENOT, SEMA3C, SEMA6D, SENP5, SEPSECS, SEPTIN10, SEPTIN2, SEPTIN3, SEPTIN6, SERBP1, SERF1A, SERF1B, SERF2, SERINC5, SERPINA10, SERPINB8, SERPINE2,
SERTAD2, SETD7, SETDB2, SEZ6L, SF3B4, SFRP4, SGIP1, SGMS2, SGO2, SGPL1, SH3BGR, SH3D19, SH3GL2, SH3GLB1, SH3TC2, SH3YL1, SHB, SHISA6, SHMT2, SHOX2, SHPRH, SHROOM3, SHROOM4, SIKE1, SIMC1,
SIRPB2, SIRT5, SIX3, SLAMF8, SLC12A2, SLC15A2, SLC16A6, SLC16A7, SLC1A2, SLC22A23, SLC22A3, SLC24A2, SLC25A21, SLC25A30, SLC25A46, SLC25A53, SLC26A9, SLC2A12, SLC2A13, SLC2A3, SLC30A6, SLC30A8, SLC31A1, SLC35B4, SLC35D1,
SLC35E2A, SLC39A8, SLC39A9, SLC44A5, SLC49A4, SLC4A7, SLC5A3, SLC5A5, SLC5A7, SLC5A8, SLC60A1, SLC60A2, SLC6A17, SLC7A11, SLC7A2, SLC9A9, SLITRK2, SLITRK4, SMAP1, SMARCD2, SMC1A, SMC5, SMCR8, SMIM15, SMIM8,
SMU1, SNAP29, SNAP91, SNRNP48, SNX1, SNX18, SNX30, SNX33, SNX5, SOAT1, SOCS2, SORCS1, SOSTDC1, SOX21, SOX6, SP2, SP3, SP6, SPATA31C1, SPATA31C2, SPATA6, SPATA6L, SPC25, SPCS3, SPICE1,
SPIN4, SPIRE1, SPIRE2, SPOPL, SPRTN, SPRY3, SPRYD7, SPTLC1, SPTLC2, SPTSSA, SREK1IP1, SRPK2, SRSF10, SRSF12, SRSF3, SRSF8, SS18L1, SSX2IP, ST18, ST8SIA1, ST8SIA4, STAG2, STAT1, STAT2, STAU2,
STEAP2, STEAP4, STEEP1, STK17B, STK24, STK4, STN1, STOM, STX3, STXBP4, STXBP5L, STYK1, STYX, SUDS3, SUPT16H, SUSD6, SUV39H2, SV2B, SWT1, SYBU, SYNDIG1L, SYNE1, SYNGR1, SYNJ2BP, SYNPO2,
SYPL1, SYT11, SYT4, TAB1, TAF5, TAF7L, TAMALIN, TANGO2, TAOK1, TAOK3, TAPT1, TASOR, TAT, TATDN2, TATDN3, TBC1D24, TBCC, TBL1XR1, TBL2, TBX18, TBX3, TC2N, TCAF1, TCAIM, TCEANC2,
TCF12, TCF24, TCF4, TCF7L2, TCTA, TENM1, TENT4A, TENT5C, TET2, TFAM, TFCP2L1, TFPI, TGFB2, TGFB3, THAP12, THAP2, THAP6, THBD, THEM4, THSD4, TIGAR, TIMM10B, TIRAP, TLCD2, TLCD4,
TLL2, TMCC3, TMED5, TMEM105, TMEM106B, TMEM123, TMEM131, TMEM167A, TMEM170B, TMEM181, TMEM192, TMEM208, TMEM218, TMEM220, TMEM232, TMEM235, TMEM245, TMEM250, TMEM39A, TMEM41B, TMEM64, TMEM65, TMEM87A, TMEM92, TMOD2,
TMPO, TMX1, TNFAIP3, TNFRSF10D, TNNI1, TNPO1, TNRC6B, TOB2, TOE1, TOM1L2, TOR1AIP1, TOR1AIP2, TP63, TPD52L3, TPM3, TRAK1, TRAPPC13, TRAT1, TRIB3, TRIM10, TRIM22, TRIM45, TRIM58, TRIM66, TRIM69,
TRIM9, TRIQK, TRMT10A, TRMT9B, TRPC1, TRPC5, TRPM7, TRUB1, TSPAN5, TSPYL5, TTC14, TTC19, TTC28, TTC3, TTPAL, TUB, TUSC3, TWF1, TWSG1, TXLNA, TXLNG, TXNDC5, TXNRD1, TXNRD3, TYW3,
TYW5, UACA, UBASH3B, UBE2E1, UBE2K, UBN2, UBXN2B, UCHL5, UGT2A3, UHMK1, UHRF2, UNC45B, UNC5D, UNC80, UPP2, UQCC1, UQCR11, UQCRB, URM1, USF2, USH2A, USP12, USP14, USP15, USP25,
USP31, USP47, USP51, USP9Y, UTP23, UTRN, UVRAG, VAMP1, VAMP4, VAPA, VASH1, VAV3, VCF2, VDR, VIPAS39, VKORC1L1, VSTM4, VTA1, WDFY2, WDR31, WDR33, WDR76, WDR91, WEE1, WFDC1,
WIPF1, WIPF2, WNK3, WNT16, WNT5A, WSB2, WSCD1, WWC3, XKR9, XPNPEP3, XPO4, YIPF4, YIPF6, YKT6, YLPM1, ZBTB1, ZBTB10, ZBTB11, ZBTB21, ZBTB8B, ZC3H12C, ZC3H4, ZC3H6, ZCCHC10, ZCCHC2,
ZCCHC8, ZCWPW2, ZDHHC15, ZDHHC20, ZDHHC22, ZDHHC3, ZFAND1, ZFAND5, ZFHX3, ZFHX4, ZFP3, ZFP62, ZFP91, ZFTA, ZFX, ZFY, ZFYVE16, ZG16, ZMAT3, ZMIZ1, ZMIZ2, ZMYM1, ZMYM2, ZNF100, ZNF106,
ZNF107, ZNF12, ZNF134, ZNF136, ZNF185, ZNF197, ZNF200, ZNF215, ZNF22-AS1, ZNF250, ZNF267, ZNF273, ZNF280B, ZNF287, ZNF304, ZNF322, ZNF333, ZNF33A, ZNF33B, ZNF343, ZNF37A, ZNF382, ZNF41, ZNF43, ZNF449,
ZNF470, ZNF480, ZNF483, ZNF492, ZNF493, ZNF501, ZNF521, ZNF527, ZNF530, ZNF557, ZNF566, ZNF568, ZNF578, ZNF585A, ZNF585B, ZNF605, ZNF609, ZNF626, ZNF648, ZNF652, ZNF674, ZNF678, ZNF680, ZNF681, ZNF700,
ZNF701, ZNF704, ZNF716, ZNF74, ZNF776, ZNF805, ZNF814, ZNF816-ZNF321P, ZNF90, ZPLD1, ZRANB1, ZSCAN29, ZSWIM6
